Organism: Homo sapiens
Source: Harmonizome dataset GO Biological Process Annotations 2025
Set type: biological process
Association: gene-biological process associations from curated gene annotations
Measurement: association by literature curation

Genes (10):
MT3, DRD5, OXA1L, GZMA, PRKN, NT5DC2, PRDX5, DLC1, TMLHE, INS

Gene list: negative regulation of oxidoreductase activity
Any process that stops or reduces the rate of oxidoreductase activity, the catalysis of an oxidation-reduction (redox) reaction, a reversible chemical reaction in which the oxidation state of an atom or atoms within a molecule is altered. (Gene Ontology, GO_0051354)
Link: http://amigo.geneontology.org/amigo/term/GO:0051354
